Organism: Homo sapiens
Source: Enrichr library HuBMAP ASCTplusB augmented 2022
Set type: marker genes of a cell type
Resource: https://hubmapconsortium.github.io/ccf-asct-reporter/

Genes (100):
- ADGRE3 (adhesion G protein-coupled receptor E3)
- AQP9 (aquaporin 9)
- ARHGDIB (Rho GDP dissociation inhibitor beta)
- BIN2 (bridging integrator 2)
- C1QA (complement C1q A chain)
- C1QB (complement C1q B chain)
- C1QC (complement C1q C chain)
- CARD16 (caspase recruitment domain family member 16)
- CASP1 (caspase 1)
- CCL4 (C-C motif chemokine ligand 4)
- CCL4L2 (C-C motif chemokine ligand 4 like 2)
- CCR1 (C-C motif chemokine receptor 1)
- CCR2 (C-C motif chemokine receptor 2)
- CCR5 (C-C motif chemokine receptor 5)
- CCRL2 (C-C motif chemokine receptor like 2)
- CD14 (CD14 molecule)
- CD2 (CD2 molecule)
- CD244 (CD244 molecule)
- CD300A (CD300a molecule)
- CD300LF (CD300 molecule like family member f)
- CD48 (CD48 molecule)
- CD53 (CD53 molecule)
- CD86 (CD86 molecule)
- CEACAM3 (CEA cell adhesion molecule 3)
- CLEC10A (C-type lectin domain containing 10A)
- CLEC12A (C-type lectin domain family 12 member A)
- CLEC5A (C-type lectin domain containing 5A)
- CR1 (complement C3b/C4b receptor 1 (Knops blood group))
- CSF2RB (colony stimulating factor 2 receptor subunit beta)
- CSF3R (colony stimulating factor 3 receptor)
- CXCL9 (C-X-C motif chemokine ligand 9)
- CXCR1 (C-X-C motif chemokine receptor 1)
- CXCR2 (C-X-C motif chemokine receptor 2)
- CYTH4 (cytohesin 4)
- DOK2 (docking protein 2)
- DPEP2 (dipeptidase 2)
- EHF (ETS homologous factor)
- F13A1 (coagulation factor XIII A chain)
- FCER1G (Fc epsilon receptor Ig)
- FCGR2B (Fc gamma receptor IIb)
- FCGR2C (Fc gamma receptor IIc (gene/pseudogene))
- FCGR3A (Fc gamma receptor IIIa)
- FCGR3B (Fc gamma receptor IIIb)
- FGL2 (fibrinogen like 2)
- FGR (FGR proto-oncogene, Src family tyrosine kinase)
- FPR1 (formyl peptide receptor 1)
- FPR2 (formyl peptide receptor 2)
- FPR3 (formyl peptide receptor 3)
- FYB1 (FYN binding protein 1)
- GAPT (GRB2 binding adaptor protein, transmembrane)
- GPR65 (G protein-coupled receptor 65)
- GZMA (granzyme A)
- HBB (hemoglobin subunit beta)
- HCAR2 (hydroxycarboxylic acid receptor 2)
- HCAR3 (hydroxycarboxylic acid receptor 3)
- HCK (HCK proto-oncogene, Src family tyrosine kinase)
- HLA-DRA (major histocompatibility complex, class II, DR alpha)
- IL18RAP (interleukin 18 receptor accessory protein)
- IL1RN (interleukin 1 receptor antagonist)
- IRAG2 (inositol 1,4,5-triphosphate receptor associated 2)
- JAML (junction adhesion molecule like)
- LCP2 (lymphocyte cytosolic protein 2)
- LILRA1 (leukocyte immunoglobulin like receptor A1)
- LILRB2 (leukocyte immunoglobulin like receptor B2)
- LY86 (lymphocyte antigen 86)
- LYZ (lysozyme)
- MAL (mal, T cell differentiation protein (MAL blood group))
- MNDA (myeloid cell nuclear differentiation antigen)
- MPEG1 (macrophage expressed 1)
- MS4A4A (membrane spanning 4-domains A4A)
- MS4A6A (membrane spanning 4-domains A6A)
- MS4A7 (membrane spanning 4-domains A7)
- NCF4 (neutrophil cytosolic factor 4)
- OLFM4 (olfactomedin 4)
- P2RY13 (purinergic receptor P2Y13)
- PARVG (parvin gamma)
- PLEK (pleckstrin)
- PTPRC (protein tyrosine phosphatase receptor type C)
- RGS1 (regulator of G protein signaling 1)
- RGS18 (regulator of G protein signaling 18)
- RHCG (Rh family C glycoprotein)
- RNASE6 (ribonuclease A family member 6)
- S100A12 (S100 calcium binding protein A12)
- S100A8 (S100 calcium binding protein A8)
- S100A9 (S100 calcium binding protein A9)
- SAMSN1 (SAM domain, SH3 domain and nuclear localization signals 1)
- SH2D1B (SH2 domain containing 1B)
- SIGLEC7 (sialic acid binding Ig like lectin 7)
- SLA (Src like adaptor)
- SLAMF1 (signaling lymphocytic activation molecule family member 1)
- SRGN (serglycin)
- TACSTD2 (tumor associated calcium signal transducer 2)
- TLR8 (toll like receptor 8)
- TNFSF8 (TNF superfamily member 8)
- TREM1 (triggering receptor expressed on myeloid cells 1)
- TRGC1 (T cell receptor gamma constant 1)
- TYROBP (transmembrane immune signaling adaptor TYROBP)
- VNN2 (vanin 2)
- VSIG4 (V-set and immunoglobulin domain containing 4)
- WDFY4 (WDFY family member 4)

Set: neutrophil - Kidney
